Organism: Rattus norvegicus
Source: Rat Genome Database, Mammalian Phenotype annotations

Genes whose perturbation gives this phenotype (1):
- Hr (HR, lysine demethylase and nuclear receptor corepressor): PMID:21325752

Phenotype: deformed nails
atypical shape or size of the nails
Identifier: MP:0000580
Parent terms: is a abnormal nail morphology
